Organism: Danio rerio
Source: Gene Ontology annotations
Aspect: biological process
Evidence codes: IGI genetic interaction; IMP mutant phenotype

Genes annotated directly (12):
- npr2 (natriuretic peptide receptor 2): acts upstream of or within, IMP PMID:24353062
- ndrg4 (NDRG family member 4): acts upstream of or within, IMP PMID:18407257
- npr1a (natriuretic peptide receptor 1a): acts upstream of or within, IMP PMID:24353062
- cav1 (caveolin 1): acts upstream of or within, IMP PMID:26657776
- hey2 (hes related family bHLH transcription factor with YRPW motif 2): acts upstream of or within positive effect, IMP (part of heart development) PMID:30355727
- npr3 (natriuretic peptide receptor 3): acts upstream of or within, IMP PMID:24353062
- nkx2-5 (NK2 homeobox 5): acts upstream of or within, IGI with ZFIN:ZDB-MRPHLNO-090826-10, ZFIN:ZDB-MRPHLNO-090826-13 PMID:18718462; IGI with ZFIN:ZDB-MRPHLNO-090826-10, ZFIN:ZDB-MRPHLNO-090916-1 PMID:19158954
- tbx20 (T-box transcription factor 20): acts upstream of or within, IMP PMID:27940156
- nppa (natriuretic peptide A): acts upstream of or within, IMP PMID:24353062
- klf1 (KLF transcription factor 1): involved in, IMP (occurs in cardiac muscle cell; part of animal organ regeneration) PMID:33833125
- hdac1 (histone deacetylase 1): acts upstream of or within, IMP PMID:37149988
- nppb (natriuretic peptide B): acts upstream of or within, IMP PMID:24353062

GO term: cardiac muscle cell proliferation
The expansion of a cardiac muscle cell population by cell division.
Identifier: GO:0060038
Synonyms: cardiac myocyte proliferation; heart muscle cell proliferation
Parent terms: is a striated muscle cell proliferation; part of cardiac muscle tissue growth
